regulation of autophagy
Mus musculus, Gene Ontology annotations

Any process that modulates the frequency, rate or extent of autophagy. Autophagy is the process in which cells digest parts of their own cytoplasm.

Identifier: GO:0010506
Parent terms: is a regulation of catabolic process
Regulates: regulates autophagy
Child terms with annotated genes: negative regulation of autophagy (103); positive regulation of autophagy (183); regulation of macroautophagy (156); regulation of autophagy of mitochondrion (49); regulation of chaperone-mediated autophagy (5)
Aspect: biological process
Evidence codes: IBA biological aspect of ancestor; IDA direct assay; IEA electronic annotation; IMP mutant phenotype; ISO sequence orthology; ISS sequence or structural similarity; NAS non-traceable author statement

Genes annotated directly (42):
- Pip4k2a (phosphatidylinositol-5-phosphate 4-kinase, type II, alpha): involved in, IMP PMID:29727621; IEA; ISO
- Nlrp6 (NLR family, pyrin domain containing 6): acts upstream of or within, IMP (regulates autophagy) PMID:24581500
- Rmc1 (regulator of MON1-CCZ1): involved in, IEA; ISS; IBA; ISO
- Cryba1 (crystallin, beta A1): involved in, ISO
- Usp10 (ubiquitin specific peptidase 10): involved in, ISS; IBA; IEA; ISO
- Lamp3 (lysosomal-associated membrane protein 3): involved in, ISO
- Pip4k2b (phosphatidylinositol-5-phosphate 4-kinase, type II, beta): involved in, IMP PMID:29727621; IEA; ISO
- Usp13 (ubiquitin specific peptidase 13 (isopeptidase T-3)): involved in, ISS; ISO
- Pycard (PYD and CARD domain containing): acts upstream of or within, IMP (regulates autophagy) PMID:24581500
- Dram2 (DNA-damage regulated autophagy modulator 2): involved in, IBA; IEA; ISO
- Zmpste24 (zinc metallopeptidase, STE24): acts upstream of or within, IMP PMID:18443001
- C9orf72 (C9orf72, member of C9orf72-SMCR8 complex): involved in, IMP PMID:27193190; IMP PMID:27617292; IMP PMID:27875531; NAS PMID:27617292; 3 more
- Depp1 (DEPP1 autophagy regulator): involved in, ISS; IBA; IEA; ISO
- Fbxw7as1 (F-box and WD-40 domain protein 7 antisense transcript 1): acts upstream of or within, IMP PMID:18780760
- Dram1 (DNA-damage regulated autophagy modulator 1): involved in, IBA; IEA; ISO
- Dcaf12 (DDB1 and CUL4 associated factor 12): acts upstream of, ISS; ISO
- Mtor (mechanistic target of rapamycin kinase): involved in, IDA PMID:24011591
- Nupr1 (nuclear protein transcription regulator 1): involved in, ISS; ISO; IEA
- Ddit3 (DNA-damage inducible transcript 3): involved in, ISS; ISO
- Xbp1 (X-box binding protein 1): involved in, IMP PMID:24753614
- Ulk1 (unc-51 like kinase 1): involved in, IEA; IBA
- Bcl2 (B cell leukemia/lymphoma 2): involved in, IMP PMID:22258505
- Ulk2 (unc-51 like kinase 2): involved in, IEA; IBA
- Ercc4 (excision repair cross-complementing rodent repair deficiency, complementation group 4): acts upstream of or within, IMP PMID:18443001
- Trib3 (tribbles pseudokinase 3): involved in, ISS; ISO; IEA
- Iigp1 (interferon inducible GTPase 1): involved in, IMP PMID:19242543
- Mapt (microtubule-associated protein tau): acts upstream of or within, ISO
- Keap1 (kelch-like ECH-associated protein 1): involved in, IDA PMID:20173742; IDA PMID:20421418; IEA; ISO
- Cln3 (CLN3 lysosomal/endosomal transmembrane protein, battenin): involved in, IMP PMID:27101989
- Xpa (xeroderma pigmentosum, complementation group A): acts upstream of or within, IMP PMID:18443001
- Smcr8 (Smith-Magenis syndrome chromosome region, candidate 8 homolog (human)): involved in, IMP PMID:27617292; NAS PMID:27617292; IEA; ISO
- Atm (ataxia telangiectasia mutated): involved in, IMP (part of cellular response to nitrosative stress) PMID:23878245; IEA; ISO
- Casp1 (caspase 1): acts upstream of or within, IMP (regulates autophagy) PMID:24581500
- Mfsd8 (major facilitator superfamily domain containing 8): acts upstream of or within, IMP (occurs in brain) PMID:26681805
- Mtcl2 (microtubule crosslinking factor 2): involved in, IDA PMID:20813965; IEA; IBA
- Gpr137b (G protein-coupled receptor 137B): involved in, IBA; ISO
- Mtcl3 (MTCL family member 3): involved in, IEA
- Cisd1 (CDGSH iron sulfur domain 1): involved in, IEA
- Kat8 (K(lysine) acetyltransferase 8): acts upstream of or within, ISO
- Mtcl1 (microtubule crosslinking factor 1): involved in, IEA
- Chmp4b (charged multivesicular body protein 4B): involved in, IMP (occurs in brain; occurs in cerebral cortex neuron) PMID:17683935
- Wdr41 (WD repeat domain 41): involved in, NAS PMID:27617292; IEA; ISS; ISO

Genes annotated directly: involved in, ISS; IEA; ISO (7):
Acer2, Fbxl2, Mapk15, Pik3r2, Prkn, Rab39b, Rab8a

Genes annotated directly: involved in, IEA; ISO (10):
Bok, Wdr24, Cisd2, Pik3r4, Tpcn2, Uvrag, Pik3c3, Becn1, Lrrk2, Pip4k2c

Genes annotated directly: involved in, IBA (4):
- Gpr137 (G protein-coupled receptor 137)
- Rptor (regulatory associated protein of MTOR, complex 1)
- Ulk3 (unc-51-like kinase 3)
- Wac (WW domain containing adaptor with coiled-coil)

Complexes and other annotated entities (1):
- C9orf72-SMCR8 complex: involved in, NAS PMID:27617292

Further genes annotated to more specific terms (264):
Ptpn22, Cul1, Gsk3a, Rbx1, Ormdl3, Ubqln4, Tpcn1, Mcl1, Ccny, Plekhf1, Sh3bp4, Snca, Egfr, Klhl22, Rraga, Depdc5, Foxo1, Slc25a4, Trim25, Zdhhc19, Prkaa1, Atg16l1, Parl, Rab12, Irgm2,
Btrc, Trim23, Gnai3, Camkk2, Foxk2, Bag3, Dapl1, Psmd14, Pim2, Lzts1, Ehmt2, Prkaa2, Bcl2l11, Usp20, Bnip3, Vdac1, Rnf31, Ubqln1, Rab3gap2, Tbk1, Smo, Usp7, Il10, Rps6kb1, Pnpla5,
Igtp, Snx7, Oma1, Hdac6, Sirt2, Hmox1, Rufy4, Qsox1, Rab3gap1, Foxk1, Eif4g1, Tigar, Atp13a2, Trp53, Atp5if1, Larp1, Sptlc2, Tpt1, Herc1, Wipi1, Ubr4, Snx18, Stat3, Pptc7, Slc35d3,
Mtm1, Tlr9, Irgm1, Cers1, Tsc2, Irgq, Nampt, Tlr2, Zkscan3, Ifng, Trim21, Vps13d, Kdr, Huwe1, Sec22b, Trp53inp1, Ptk2, Ube2a, Zc3h12a, Sqstm1, Ifnb1, Atg12, Phf23, Fyco1, Atg5,
Nprl3, Pink1, Rab37, Ripk2, Map3k7, Wdr6, Bnip3l, Rnf5, Flcn, Fez1, Dap, Slc25a5, Cptp, Htra2, Sptlc1, Ralb, Rragd, Chek2, Adcy10, Mefv, Tomm7, Stk38l, Tbc1d14, Poldip2, Atp6v0a1,
Tbc1d25, Trim32, Ticam1, Dhrsx, Sesn1, Nod1, Trim13, Srebf1, Ep300, Trim27, Lepr, Ambra1, Gpsm1, Bmf, Cdk16, Tspo, Atg7, Gba1, Slc7a5, Ikbkg, Fbxw7, Eif4g2, Rheb, Sesn3, Lrsam1,
Tom1, Mtdh, Trim8, Rnf41, Cdk5rap3, Ctsa, Akt1, Tecpr1, Mtmr9, Usp30, Trem2, Tfeb, Calcoco2, Dapk1, Prkd1, Nod2, Mid2, Csnk2a1, Epm2a, Scfd1, Elapor1, Sh3glb1, Hk2, Moap1, Sting1,
Atg101, Hif1a, Rragc, Map2k1, Svip, Pafah1b2, Trim65, Optn, Il10ra, Il3, Gata4, Mapk3, Atg13, Mlst8, Lep, Elavl1, Atf6, Sirt1, Rpgr, Ddrgk1, Supt5, Lamtor1, Hpse, Usp33, Snx4,
Lypla1, Pik3c2a, Htt, Snrnp70, Fkbp8, Plk3, Setd2, Tsc1, Ufl1, Ubqln2, Snx30, Rock1, Vhl, Endog, Kat5, Golga2, Bid, Washc1, Adrb2, Atg2a, Sesn2, Atg14, Dcn, Gsk3b, Gfap,
Rnf152, Rb1cc1, Ager, Npc1, Rasip1, Clec16a, Nrbp2, Adra1a, Dele1, Rubcn, Foxo3, Tnfaip3, Cdc37, Eif2ak1, Vps13c, Csnk1a1, Tmem39a, Wnk1, Syk, Stub1, Wdr45, Kdm4a, Scoc, Usp36, Rragb,
Deptor, Dnm1l, Tmem59, Mul1, Fbxo7, Fbxl4, Erfe, Fez2, Hmgb1, Plk2, Hspb8, Cttn, Il4, Stk11
